ERBB2-EGFR signaling pathway (GO:0038134)
Mus musculus, miEAA, GO Annotations indirect mature

microRNAs (20):
- mmu-miR-129-5p
- mmu-miR-150-5p
- mmu-miR-17-5p
- mmu-miR-24-3p
- mmu-miR-297a-5p
- mmu-miR-3087-3p
- mmu-miR-3088-3p
- mmu-miR-30a-5p
- mmu-miR-30c-5p
- mmu-miR-3110-5p
- mmu-miR-338-5p
- mmu-miR-339-5p
- mmu-miR-340-5p
- mmu-miR-3474
- mmu-miR-433-3p
- mmu-miR-466f-3p
- mmu-miR-467f
- mmu-miR-5101
- mmu-miR-5125
- mmu-miR-5127
